# miRNA Regulation of DNA Damage Response

Organism: Homo sapiens
Source: miEAA, miRPathDB WikiPathways mature

microRNAs (183):
hsa-miR-146a-5p, hsa-miR-16-5p, hsa-miR-185-5p, hsa-miR-30a-5p, hsa-miR-148a-3p, hsa-miR-504-5p, hsa-let-7b-3p, hsa-miR-323a-5p, hsa-miR-3169, hsa-miR-450b-3p, hsa-miR-125a-5p, hsa-miR-888-5p, hsa-miR-663a, hsa-miR-200a-3p, hsa-miR-448, hsa-miR-92a-1-5p, hsa-miR-449a, hsa-miR-1228-5p, hsa-let-7g-5p, hsa-miR-144-5p, hsa-miR-4750-3p, hsa-miR-5191, hsa-miR-302a-3p, hsa-miR-1298-5p, hsa-miR-4531,
hsa-miR-4766-3p, hsa-miR-6787-5p, hsa-miR-200c-3p, hsa-miR-34b-3p, hsa-miR-4633-3p, hsa-miR-622, hsa-miR-6500-5p, hsa-miR-222-3p, hsa-miR-221-3p, hsa-miR-1-5p, hsa-miR-98-3p, hsa-miR-494-3p, hsa-miR-1278, hsa-miR-3616-3p, hsa-miR-2861, hsa-miR-30c-5p, hsa-miR-24-3p, hsa-miR-6074, hsa-miR-638, hsa-miR-29a-3p, hsa-miR-20a-5p, hsa-miR-141-3p, hsa-miR-103a-3p, hsa-miR-1297, hsa-miR-3117-5p,
hsa-miR-708-5p, hsa-miR-3141, hsa-miR-138-5p, hsa-miR-4524b-5p, hsa-let-7c-5p, hsa-miR-424-5p, hsa-let-7a-5p, hsa-miR-195-5p, hsa-miR-125b-5p, hsa-miR-1185-1-3p, hsa-miR-519e-3p, hsa-miR-371a-3p, hsa-miR-96-5p, hsa-miR-20b-5p, hsa-miR-154-5p, hsa-miR-4767, hsa-miR-223-3p, hsa-miR-205-5p, hsa-miR-4999-5p, hsa-miR-541-5p, hsa-miR-4256, hsa-miR-23b-3p, hsa-miR-7845-5p, hsa-miR-6802-5p, hsa-miR-95-3p,
hsa-miR-1908-5p, hsa-let-7a-3p, hsa-let-7f-2-3p, hsa-miR-4465, hsa-miR-16-2-3p, hsa-miR-572, hsa-let-7i-5p, hsa-miR-15b-5p, hsa-miR-1225-3p, hsa-miR-365a-3p, hsa-let-7f-5p, hsa-miR-519d-3p, hsa-miR-6838-5p, hsa-miR-21-5p, hsa-miR-26b-5p, hsa-miR-4781-5p, hsa-miR-16-1-3p, hsa-miR-503-5p, hsa-miR-196a-5p, hsa-miR-208b-3p, hsa-miR-200b-3p, hsa-miR-1322, hsa-let-7d-5p, hsa-miR-202-3p, hsa-miR-3663-3p,
hsa-miR-203a-5p, hsa-miR-106b-5p, hsa-miR-33b-3p, hsa-miR-7975, hsa-miR-98-5p, hsa-miR-512-5p, hsa-miR-4803, hsa-miR-4524a-5p, hsa-miR-99b-3p, hsa-miR-21-3p, hsa-miR-891b, hsa-miR-145-5p, hsa-miR-17-5p, hsa-miR-376c-3p, hsa-miR-3617-5p, hsa-miR-4643, hsa-miR-515-3p, hsa-miR-34a-5p, hsa-miR-4718, hsa-miR-646, hsa-miR-6132, hsa-miR-28-5p, hsa-miR-483-3p, hsa-let-7f-1-3p, hsa-miR-491-3p,
hsa-miR-208a-3p, hsa-miR-34b-5p, hsa-miR-3138, hsa-miR-491-5p, hsa-miR-6735-3p, hsa-miR-378a-3p, hsa-miR-34c-5p, hsa-miR-212-3p, hsa-miR-193b-3p, hsa-miR-556-3p, hsa-miR-513b-3p, hsa-miR-181a-5p, hsa-miR-6874-5p, hsa-miR-196b-5p, hsa-miR-195-3p, hsa-miR-1185-2-3p, hsa-miR-182-5p, hsa-miR-5197-5p, hsa-miR-660-5p, hsa-miR-323a-3p, hsa-miR-582-5p, hsa-miR-4652-5p, hsa-miR-300, hsa-miR-193a-3p, hsa-miR-19a-3p,
hsa-miR-99a-3p, hsa-miR-5591-3p, hsa-miR-429, hsa-miR-6805-5p, hsa-miR-449b-5p, hsa-miR-499a-5p, hsa-miR-26a-5p, hsa-miR-624-5p, hsa-miR-1537-5p, hsa-miR-892b, hsa-miR-641, hsa-miR-34a-3p, hsa-miR-7855-5p, hsa-miR-497-5p, hsa-miR-5682, hsa-miR-4747-3p, hsa-miR-3145-5p, hsa-miR-10b-5p, hsa-miR-6797-3p, hsa-miR-4777-5p, hsa-miR-15a-5p, hsa-miR-92a-3p, hsa-miR-6836-5p, hsa-miR-1909-5p, hsa-miR-2392,
hsa-miR-29c-3p, hsa-miR-155-5p, hsa-miR-206, hsa-miR-106a-5p, hsa-miR-605-5p, hsa-let-7b-5p, hsa-miR-29b-3p, hsa-miR-203a-3p
